# MP_DEAFNESS

Organism: Mus musculus
Source: MSigDB 2026.2.Mm, Mammalian Phenotype Ontology

inability to hear; the ability to detect and/or recognize certain frequencies of sound is completely impaired

Members (115):
Acan, Actg1, Adgrv1, Alg10, Apoe, Aqp4, Arsa, Atoh1, Atp2b2, Axin1, Baiap2l2, Barhl1, Bdnf, Cacna1d, Casp3, Cdc14a, Cdh23, Celsr1, Cib2, Cldn11, Cldn14, Cldn9, Clic5, Clrn1, Clrn2,
Csf1r, Ctnnb1, Ctsd, Ednrb, Elmod1, Emx2, Espn, Eya1, Fbxo11, Fbxo2, Fgf20, Fgfr3, Fign, Foxi1, Gfi1, Gjb6, Gpsm2, Grxcr1, Gusb, Hars1, Idua, Ikzf2, Ildr1, Kcne1, Kcnq1,
Kit, Lhfpl5, Lmx1a, Loxhd1, Map3k1, Marveld2, Mcoln3, Mecom, Mir96, Msrb3, Myo15a, Myo6, Myo7a, Ndp, Ocm, Opa1, Otof, Otog, Otos, Pax8, Pcdh15, Pdzd7, Pmp22, Pou1f1, Pou3f4,
Pou4f3, Psap, Ptprq, Rdx, Rest, Ripor2, Ror1, S1pr2, Sall1, Scarb2, Slc12a2, Slc12a6, Slc12a7, Slc17a8, Slc25a13, Slc26a4, Slc26a5, Slc4a2, Slitrk6, Sod1, Sox2, Sptbn4, Srrm4, Tbx1, Tgif1,
Thrb, Tmc1, Tmem63b, Tmie, Tmprss3, Tnfrsf11b, Tomt, Triobp, Tshr, Tubb4b, Ush1c, Ush1g, Usp53, Wfs1, Whrn

Exact source: MP:0001967
